Organism: Homo sapiens
Source: Harmonizome dataset NURSA Protein-Protein Interactions
Set type: interacting protein
Association: protein-protein associations by co-occurrence of proteins in complexes recovered using IP-MS
Measurement: protein complex by immuno-precipitation followed by mass spectrometry

Genes (1):
- QARS

Gene set: LARS
leucyl-tRNA synthetase. This gene encodes a cytosolic leucine-tRNA synthetase, a member of the class I aminoacyl-tRNA synthetase family. The encoded enzyme catalyzes the ATP-dependent ligation of L-leucine to tRNA(Leu). It is found in the cytoplasm as part of a multisynthetase complex and interacts with the arginine tRNA synthetase through its C-terminal domain. Alternatively spliced transcript variants of this gene have been found; however, their full-length nature is not known. [provided by RefSeq, Jul 2008] (NCBI Entrez Gene Database, 51520)
Link: http://www.ncbi.nlm.nih.gov/gene/51520
